Organism: Homo sapiens
Source: Gene Ontology annotations
Aspect: cellular component
Evidence codes: IBA biological aspect of ancestor; IDA direct assay; IEA electronic annotation; IPI physical interaction; TAS traceable author statement

Genes annotated directly (7):
- C8G (complement C8 gamma chain): part of, IDA (part of complement activation) PMID:26841837; IDA (part of complement activation) PMID:27052168; IPI PMID:30552328; IDA PMID:30643019; 4 more
- C7 (complement C7): part of, IDA PMID:22832194; IDA (part of complement activation) PMID:26841837; IDA (part of complement activation) PMID:27052168; IPI PMID:30552328; 7 more
- C5 (complement C5): part of, IDA PMID:22832194; IDA (part of complement activation) PMID:26841837; IDA (part of complement activation) PMID:27052168; IPI PMID:30552328; 4 more
- C9 (complement C9): part of, IDA PMID:22832194; IDA (part of complement activation) PMID:26841837; IDA PMID:26841934; IDA (part of complement activation) PMID:27052168; 7 more
- C8B (complement C8 beta chain): part of, IDA PMID:22832194; IDA (part of complement activation) PMID:26841837; IDA (part of complement activation) PMID:27052168; IPI PMID:30552328; 5 more
- C6 (complement C6): part of, IDA PMID:22832194; IDA (part of complement activation) PMID:26841837; IDA (part of complement activation) PMID:27052168; IPI PMID:30552328; 6 more
- C8A (complement C8 alpha chain): part of, IDA PMID:12413696; IDA PMID:22832194; IDA (part of complement activation) PMID:26841837; IDA (part of complement activation) PMID:27052168; 6 more

GO term: membrane attack complex
A protein complex produced by sequentially activated components of the complement cascade inserted into a target cell membrane and forming a pore leading to cell lysis via ion and water flow.
Identifier: GO:0005579
Synonyms: MAC; TCC; terminal complement complex
Parent terms: is a pore complex; is a plasma membrane protein complex
